r4 part of pontine raphe cell population
Mus musculus, Enrichr library Allen Brain Atlas

Set type: genes expressed above or below the brain average in a brain structure
Resource: http://www.brain-map.org/

Up-regulated or higher (301):
Ccdc89, Omd, Rtn4ip1, Sirt4, ZNF275, Iho1, Ido1, Card9, Gkap1, Tbx21, Tbc1d2b, C2cd2, TAS2R7, Oasl2, Nup133, Psmd5, Sptlc2, Hapln2, Snx6, Nanog, C6ORF15, Pcsk4, Lyg1, Pilrb1, Rab20,
Trim36, Fan1, Med8, Plac8, Nhlh1, C2ORF72, Gpha2, Lrrc8c, ZNF174, Colec11, Mrpl22, Krt16, Zfp786, Cblc, Tsku, Thumpd2, Corin, Cept1, Isca2, Palb2, Psen1, Ap3s2, Ccdc34, Nr1h4, Serac1,
Hecw1, Upf2, C9orf72, Trpm6, Ambn, Commd8, Slurp1, Mmel1, Cyp2s1, Mepe, Dcp1b, Nudt21, Ramac, Pcdha2, Phf7, Dip2c, Nsun4, Rel, LOC730159, Sema4c, Ppcs, Tbxas1, Ccdc61, Dennd2c, Pgghg,
A1bg, Slco2a1, Tada2b, Rem1, Fam124b, Cop1, Dennd3, Mrap2, Yars1, Rassf6, Rhbdd1, Siral2, Sack1h, Csta1, Spag4, Mrpl10, Pcdhga3, Pdgfrl, Dsg4, Ftmt, Il1rapl2, Mrpl9, Esyt1, Clec4d, Crebzf,
Colgalt1, Chrna1, Raver1, Apobr, Abcc2, Pde7a, Itgad, Mindy1, Plcz1, Hlx, Gpat3, Rragb, Zcchc17, Emd, Utrn, Sack1d, Krt84, C1ORF233, Manba, Erc1, Fam78b, Tpo, Apcs, Chsy1, Frs3,
Ankrd28, Nol7, Tgfb1i1, Sall3, Slc35d2, Med31, Rab30, Nme5, G6pc3, Utp15, Gfral, Fhip2a, Slf1, Agpat3, Aldh1a3, Vsx2, Gem, Rhbdd3, Rad50, Hoxb13, PIH1D3, Pwwp3a, Stk3, Kbtbd3, Ccdc138,
Ccdc8, Pot1a, Dnlz, Wwp2, G6pdx, Myh7, Prr9, Gpr75, Sec24a, Pcdhac1, Pals1, Zdhhc12, Rnf222, Ube2v2, Derl3, C1ORF115, Chaf1a, Fam170a, Slc29a2, LOC101928991, Dsc2, Slc27a2, Pnma5, Rchy1, Sgo2a,
Mkks, Kcna3, Gab1, Wnt7b, C9ORF69, Armcx5, Ropn1l, Eif2b3, Agbl2, Ddt, Pepd, Trip11, Insl6, Odf4, Ermp1, Tshb, Pdzd7, Coq7, Rnf128, Cdh23, M6pr, Prss42, OR2T8, Chaf1b, Ppp1r3f,
Pycr3, Slc22a23, Tff3, Hp, Capza3, Cd180, Ndufc1, Avl9, Chst2, Dmbt1, Cep72, Minpp1, Atp8b1, Cdr2, Rbm27, Tyw3, Plac1, Gask1a, Ifnk, Qprt, Spp1, Csgalnact2, Bcl10, Pou2af3, Pgm3,
Ptger1, Tll1, Stx18, Tfpi, ZNF384, Lrrc8a, Lax1, Eef1d, Elf4, Eml2, St6gal2, Chchd1, Stat6, Incenp, Ndufaf2, Dck, C10ORF88, Prkra, Cd72, Zscan29, Nhlrc1, C9ORF85, Cd83, Bpifb4, Spast,
Epcam, Lad1, ZNF665, Agr3, Lctl, Aicda, Ppip5k2, Rb1cc1, Kif13b, Tjp3, KIAA1324L, Grhpr, S100a3, Nodal, Tmed1, Smtnl2, Galntl5, KIAA0391, Aurka, Fgf15, Tmem45a, Tmtc3, Zswim7, C12ORF65, Otp,
Mark4, Allc, Fggy, Mfsd12, Cstb, Msto1, Phospho2, Zmpste24, Bmp8a, Mrps11, Cish, Spg7, Orai1, Lrrc27, Snrpd3, Klhl34, Trim8, Lrit2, Phf20, Jkamp, Gtpbp8, Emilin3, Plb1, Pgf, Elovl1,
ZNF454

Down-regulated or lower (300):
Htra4, Ccdc122, Popdc1, Slc17a3, Rpa3, Zfp467, Nek11, Spag8, Zfp711, Spin4, Cbfb, Atp4b, Mmp8, Cdc42se1, Polr2d, Dpep1, Nmi, Tmem239, Pck2, Ifrd1, Htr6, Xkr4, Mtx1, Oip5, Il18,
Fam161a, Gdnf, Eaf2, C5ORF28, Klk4, Npr3, Csn3, Hpd, Rangrf, Psmb8, Abca9, Sgms2, Sra1, Nccrp1, Npy1r, Mtm1, Serinc4, Atf7ip2, Lsm2, Cspg4, Ttc36, Mgst1, Exph5, C1ORF53, Surf6,
Tmem144, Hnrnpa2b1, Atp6v1e2, Fam98a, Eef2kmt, Cenpk, Frem2, Il17ra, Srd5a2, Lyl1, Ccdc68, Papln, Spatc1, Or1q1, Zc3h12d, Kirrel3, Cwf19l1, Rap1b, Guca2b, Gda, Tas2r131, KIAA0040, Anpep, Rgmb, Steap3,
Exoc6, Arl13b, Kcne5, Satl1, ZNF705A, Mmp13, Myoz1, Fmod, Baiap2l1, Slc25a45, Or6b1, Cd177, Prdm16, Scgb1a1, Prrg1, Cyp7b1, Lrguk, Slc7a11, Lrg1, Id4, Coro1a, Bspry, Septin12, Rfx6, Cldn6,
Eya1, Nrap, Csf2ra, Acr, Scube3, Slc19a3, Lrrc23, Cldn19, Sf3b3, Fcmr, Pla2g4f, Nat14, Hydin, Cdkl3, Celf3, Foxc1, Tcea1, Tnfaip8l1, Tnfrsf1a, Tmem167, Lum, Apoa1, Lrch4, Nkd1, Doc2b,
CXORF57, ZNF606, Strc, Bmp2k, A4gnt, Fbxo6, Ccdc73, C15ORF43, C1qtnf2, Cyp2r1, Acbd7, Ppdpf, Uaca, Pcdhb3, Pkib, Ajap1, Sox30, Spmip8, Dbf4, Ccdc82, Icam5, Ninj2, Lenep, Mmp28, Ap4e1,
B4galt4, Krtcap3, Prss46, Icos, Mcoln2, Spag6, Fgf17, Ska1, Map3k14, Sult1b1, Mrpl33, Atp7a, Itgal, Spata4, Cacng3, Slc23a1, OR3A3, Hormad2, Igsf9, Slc46a2, Olr1, Gpr63, Taf8, Nhlrc3, Dpyd,
Parp2, Cenpe, Xrcc4, Gck, Klf8, Slc6a14, Frem1, Prkcq, Adam21, Klhl6, Rab17, Tcp11l2, Serpinb11, Apobec4, Wfdc2, Ccdc57, Dppa2, Slc2a9, PCDHGB3, Fiz1, Klf15, Ms4a1, Crygb, Ercc8, Nedd4l,
Zfpl1, Rnf5, Pdyn, Polr1f, Lrrc8b, Prnd, Olah, C16ORF46, Tm9sf1, Tesk2, Kcnk5, Fancb, Hsd11b2, AKR1C4, Slc47a1, Tram1, Cox7a1, Unc5d, Plek, Zfp638, Arhgap45, Hk3, Clec4a2, Mmp2, C1qtnf3,
Trim31, Thbs2, Etv4, Amotl2, Hdac7, Trpa1, Slc44a4, Zmat1, Hk2, LOC728637, Tmem221, Troap, Cpb1, Ifrd2, Serping1, Hpgd, Slc25a41, Gna15, Guf1, Cxcl17, Zbtb8b, Dek, Kcnu1, Il31ra, Dctpp1,
Muc20, Grxcr1, C14ORF79, Hrh3, Oas2, Map3k15, Cryba1, Usp26, Sh3tc2, Pcdhga6, Foxo1, Pde6a, Barhl1, UGT1A4, Igfbp1, Slc25a47, Xrcc2, Raver2, Kctd13, Bicdl2, Tinagl1, Tmem196, Tnfaip8, Plxnc1, Pla1a,
Noc4l, Tbc1d10a, Bhmt, Lca5l, Rptn, Smc1b, Cybrd1, Kif18b, Pcca, Cep57l1, Pcdha12, Bik, Nckap1l, Cstf2t, C1ORF111, Nid2, Cacna1g, Slc15a2, Paqr6, N4bp2, Tubal3, Gkn2, Slc16a7, Cpxcr1, Pou4f3
